innervation
Xenopus laevis, Gene Ontology annotations

The process in which a nerve invades a tissue and makes functional synaptic connection within the tissue.

Identifier: GO:0060384
Parent terms: is a multicellular organismal process; part of nerve development
Aspect: biological process
Evidence codes: IEA electronic annotation

Genes annotated directly: acts upstream of or within, IEA (4):
sulf1.L sulf2.S sulf1.S sulf2.L
